Organism: Homo sapiens
Source: Enrichr library IDG Drug Targets 2022
Set type: protein targets of a drug or compound
Resource: https://drugcentral.org/

Genes (19):
- CPT2 (carnitine palmitoyltransferase 2)
- ADRA1A (adrenoceptor alpha 1A)
- FYN (FYN proto-oncogene, Src family tyrosine kinase)
- CPT1A (carnitine palmitoyltransferase 1A)
- ADRA1B (adrenoceptor alpha 1B)
- CPT1B (carnitine palmitoyltransferase 1B)
- CACNA1I (calcium voltage-gated channel subunit alpha1 I)
- KCNH2 (potassium voltage-gated channel subfamily H member 2)
- CACNA1H (calcium voltage-gated channel subunit alpha1 H)
- ADRA1D (adrenoceptor alpha 1D)
- CYP2D6 (cytochrome P450 family 2 subfamily D member 6 (gene/pseudogene))
- EGFR (epidermal growth factor receptor)
- CHRM4 (cholinergic receptor muscarinic 4)
- CHRM1 (cholinergic receptor muscarinic 1)
- CACNA1G (calcium voltage-gated channel subunit alpha1 G)
- CHRM3 (cholinergic receptor muscarinic 3)
- CHRM5 (cholinergic receptor muscarinic 5)
- SLC6A2 (solute carrier family 6 member 2)
- SIGMAR1 (sigma receptor chaperone 1)

Set: Perhexiline
